# rno-miR-675-5p

Organism: Rattus norvegicus
Source: miRDB v6.0
Method: targets predicted by MirTarget, scored from 50 to 100; a score above 80 is most likely real

Predicted targets, score 80 to 90 (4):
Agfg2, Cdc6, Kiaa0232, Popdc3

Predicted targets, score 90 to 100 (3):
Mier2, Runx1, Xk
